# GO0002480 antigen processing and presentation of exogenous peptide antigen via mhc class i tap independent

Organism: Homo sapiens
Source: miEAA, miRWalk GO mature

microRNAs (19):
- hsa-miR-30e-3p
- hsa-miR-296-3p
- hsa-miR-9-5p
- hsa-let-7e-5p
- hsa-miR-1-3p
- hsa-miR-877-5p
- hsa-miR-92a-3p
- hsa-miR-152-3p
- hsa-miR-124-3p
- hsa-miR-183-5p
- hsa-miR-744-5p
- hsa-miR-361-5p
- hsa-miR-18a-3p
- hsa-miR-93-5p
- hsa-miR-148a-3p
- hsa-miR-423-3p
- hsa-miR-148b-3p
- hsa-miR-484
- hsa-miR-615-3p
